# cell redox homeostasis (GO:0045454)

Organism: Danio rerio
Source: FishEnrichr library GO Biological Process GeneRIF Predicted zscore
Set type: genes predicted for the term from their co-expression with genes already linked to it

Genes (76):
- ajuba (ajuba LIM protein)
- ak2 (adenylate kinase 2)
- arf5 (ADP-ribosylation factor 5)
- aurkb (aurora kinase B)
- ccnd1 (cyclin D1)
- cct2 (chaperonin containing TCP1, subunit 2 (beta))
- cdk1 (cyclin dependent kinase 1)
- cdk2 (cyclin dependent kinase 2)
- cdkn1ca (cyclin dependent kinase inhibitor 1Ca)
- cenpw (centromere protein W)
- cnpy1 (canopy FGF signaling regulator 1)
- csad (cysteine sulfinic acid decarboxylase)
- ddx27 (DEAD-box helicase 27)
- ddx39ab (DExD-box helicase 39Ab)
- dhfr (dihydrofolate reductase)
- dkc1 (dyskerin pseudouridine synthase 1)
- dpy30 (dpy-30 histone methyltransferase complex regulatory subunit)
- dvl2 (dishevelled segment polarity protein 2)
- eif1axb (eukaryotic translation initiation factor 1A X-linked b)
- eif3ha (eukaryotic translation initiation factor 3, subunit H, a)
- eif4ebp3l (eukaryotic translation initiation factor 4E binding protein 3, like)
- elavl1a (ELAV like RNA binding protein 1a)
- esco2 (establishment of sister chromatid cohesion N-acetyltransferase 2)
- etv4 (ETS variant transcription factor 4)
- fabp1b.1 (fatty acid binding protein 1b, tandem duplicate 1)
- fbl (fibrillarin rRNA 2'-O-methyltransferase)
- foxa2 (forkhead box A2)
- gar1 (GAR1 ribonucleoprotein)
- glrx3 (glutaredoxin 3)
- gpc4 (glypican 4)
- gspt1l (G1 to S phase transition 1, like)
- hars (histidyl-tRNA synthetase)
- hdac1 (histone deacetylase 1)
- id1 (inhibitor of DNA binding 1, HLH protein)
- kri1 (KRI1 homolog)
- metap2b (methionyl aminopeptidase 2b)
- mthfd1b (methylenetetrahydrofolate dehydrogenase (NADP+ dependent) 1b)
- naa10 (N-alpha-acetyltransferase 10, NatA catalytic subuni)
- naca (nascent polypeptide associated complex subunit alpha)
- ncaph (non-SMC condensin I complex, subunit H)
- nme2b.1 (NME/NM23 nucleoside diphosphate kinase 2b, tandem duplicate 1)
- nop10 (NOP10 ribonucleoprotein homolog (yeast))
- nup62l (nucleoporin 62 like)
- paics (phosphoribosylaminoimidazole carboxylase, phosphoribosylaminoimidazole succinocarboxamide synthetase)
- panx1a (pannexin 1a)
- pcna (proliferating cell nuclear antigen)
- pes1 (pescadillo ribosomal biogenesis factor 1)
- pgrmc1 (progesterone receptor membrane component 1)
- polr1c (RNA polymerase I and III subunit C)
- polr1d (RNA polymerase I and III subunit D)
- prim1 (DNA primase subunit 1)
- prmt6 (protein arginine methyltransferase 6)
- prps1a (phosphoribosyl pyrophosphate synthetase 1A)
- rac1a (Rac family small GTPase 1a)
- rpl22 (ribosomal protein L22)
- rpl22l1 (ribosomal protein L22-like 1)
- rpl36 (ribosomal protein L36)
- rps19 (ribosomal protein S19)
- ruvbl1 (RuvB-like AAA ATPase 1)
- ruvbl2 (RuvB-like AAA ATPase 2)
- sae1 (SUMO1 activating enzyme subunit 1)
- sec13 (SEC13 homolog, nuclear pore and COPII coat complex component)
- selenoh (selenoprotein H)
- slc43a1a (solute carrier family 43 member 1a)
- smo (smoothened, frizzled class receptor)
- smyd5 (SMYD family member 5)
- snu13b (SNU13 homolog, small nuclear ribonucleoprotein b (U4/U6.U5))
- sox19a (SRY-box transcription factor 19a)
- ssrp1a (structure specific recognition protein 1a)
- tomm22 (translocase of outer mitochondrial membrane 22 homolog (yeast))
- tor1 (torsin family 1)
- ttk (ttk protein kinase)
- ube2ib (ubiquitin-conjugating enzyme E2Ib)
- unga (uracil DNA glycosylase a)
- utp25 (UTP25 small subunit processor component)
- ybx1 (Y box binding protein 1)
